GO term: P-type ion transporter activity
Species: Nakaseomyces glabratus CBS 138
Database: Gene Ontology annotations
Description: Enables the transfer of a solute or solutes from one side of a membrane to the other according to the reaction: ATP + H2O = ADP + phosphate, to directly drive the transport of ions across a membrane. The reaction is characterized by the transient formation of a high-energy aspartyl-phosphoryl-enzyme intermediate.
Identifier: GO:0015662
Synonyms: ATPase activity, coupled to transmembrane movement of ions, phosphorylative mechanism; P-type ATPase activity
Parent terms: is a P-type transmembrane transporter activity
Child terms with annotated genes: P-type calcium transporter activity (1)
Aspect: molecular function
Evidence codes: IEA electronic annotation

Genes annotated directly (1):
- CAGL0M11308g: enables, IEA

Further genes annotated to more specific terms (1):
CAGL0J01870g
